Organism: Homo sapiens
Source: Harmonizome dataset GeneSigDB Published Gene Signatures
Set type: PubMedID
Association: gene-PubMedID associations by PubMedID of publication reporting gene signature
Measurement: association by data aggregation

Genes (8):
- ANGPTL4 (angiopoietin like 4)
- COL11A1 (collagen type XI alpha 1 chain)
- COMP (cartilage oligomeric matrix protein)
- CRLF1 (cytokine receptor like factor 1)
- FOSB (FosB proto-oncogene, AP-1 transcription factor subunit)
- IL11 (interleukin 11)
- MASP1 (MBL associated serine protease 1)
- SDC1 (syndecan 1)

Set: 18332228-TableS3
Study: PMID:18332228
Link: http://genesigdb.org/genesigdb/signaturedetail.jsp?signatureId=18332228-TableS3
